Organism: Homo sapiens
Source: ChEA3 tissue library, cervix
Content: genes co-expressed with the factor in samples of this tissue

Co-expressed genes (300):
BEX1, C18orf54, GPR19, PREP, STEAP1, RBM11, PRKCQ, CTSV, MAGEE1, PPP1R14C, ZNF878, VSTM2L, TRNP1, PFN2, CGB8, TDRP, ITGB6, GINS1, PTGES3, MYH16, STEAP1B, RPS26P4, PLS1, RP11-478C6.6, VEGFC,
DLGAP5, C14orf39, ARB2BP, IGFBPL1, FAM3C2P, NEK2P4, GPR87, ZNF730, LAMC2, RAB38, BNC1, DEPDC1B, CDHR1, CDH3, ADGRF4, MATN3, RP11-1365D11.1, COL22A1, PPP4R4, ZBED2, S100A14, FGFBP1, CGB7, FLRT3, ALCAM,
YWHAZ, WIF1, ZNF658B, HOXA4, C1orf116, ANKRD20A10P, HMGA2, RP11-402P6.12, EEF1A1P1, RSPO4, MACROH2A2, RPL7AP28, MBOAT2, CYP2J2, ALOXE3, YWHAB, KDF1, CYP24A1, UAP1, DCK, PAQR9, SERPINB7, APCDD1L, RGS20, CDC50B,
ALDH1A3, PNLIPRP3, S100A2, MRGPRX3, EPHB2, BIK, MAJIN, TSPAN16, ALKBH8, ZNF518B, OR2W3, ARSI, ELOVL4, RPSAP52, DENR, RMI1, PTBP3, IFT52, HMGA1P1, GALNT3, ASIC2, METAP1, DCBLD2, TBX18, CPNE4,
SH2D5, AC087762.1, EXOC5, HSPE1P3, NAA20, CDK15, EDARADD, AD000091.3, HMGN2P31, EVA1A, COL17A1, LHX1, PPIAP9, SERPINB5, GS1-44D20.1, PCNPP3, GPAT2, GABRA5, HTR7, NET1, F3, BNIP3P17, LNX2, TSPAN1, NAA50,
ZNF658, C2CD4C, SLITRK6, ZNF732, HMGB1, YWHAQ, EFNB2, HSF2BP, FAM3C, MRPL30P1, ARF6, ELAVL2, PHYHIPL, RP11-85G20.2, GYG1P3, TFPI2, BEX2, GID8, QRFPR, ITCH, NRCAM, BMAL2, BCRP4, GRIP1, GCNT1,
WASF3, POPDC3, ACTBL2, KCNQ5, FKBP1A, GSTCD, EMB, EPCAM, GSTP1, PCDHAC1, LRRC8C, LHX6, AFAP1L2, CDC42, TP63, ARL4C, RIPPLY2, ITGA6, BARX2, PPP2R5E, ARL6, OVOL2, VTA1, STK24P1, TUBAL3,
BNIP3P4, IRF6, STK39, INPP4B, KRT19P1, CDS1, KHSRPP1, CLDN7, B4GALT5, OCIAD2, BMS1P15, GYG1P1, PTPRZ1, SEC14L2, ZNF204P, HCG4, USP14, HNRNPA1P8, MYO1B, CTCFL, VAPB, ZNF560, FHOD3, HNRNPA1P26, LAMA3,
GOLT1A, CAMK2N1, TGFA, PAPOLA, YWHAE, HOOK1, CLDN12, GNPNAT1, ZFP36L1, CAV2, ARHGEF35, ISM2, ANXA2, ESX1, CDCA4, PTHLH, PLPBP, ACTG1P11, ACTG1P2, AC079776.4, RBM46, CGB2, TIGD4, GPR180, C7orf57,
ACTR2, HOXA1, CD2AP, FGF5, LRRC20, ABCA11P, RP11-196I18.3, SLFN13, CAV1, RP11-420K14.3, CKAP2, XDH, FBXL21P, AC005336.4, RP11-83M16.3, SUPT16HP1, CAP1, SLBP, POLR3G, IGF2BP2, CST6, PLPPR5, PSMD2, FGD6, GALNT14,
PLEK2, FDX1P1, UBE2V1, MAD2L1, ANXA8, SERPINA5, CTC-454I21.3, CDKN3, P2RY2, NTF4, SCOC, PRR5-ARHGAP8, NPBWR1, CNTNAP3P2, PAK2, RAG1, GCK, SLC26A7, STAU1, RADX, LL0XNC01-221F2.2, CORO1C, DSG2, RP1-95L4.4, ABCE1,
XIRP2, SORCS3, PSPC1P2, CYCSP39, RP11-423H2.1, PRR18, EEF1A1P27, SLC35F2, ENOPH1, B3GNT5, FOXD1, TMEM125, PRNP, HNRNPUL2, MLF1, NR1H4, EMP1, KAT14, UBE2K, EIF2S1, CYGB, ESRP1, MANEA, LLNLR-285B5.1, ANXA2P1

Transcription factor: HOXA2 (homeobox A2)
